M14.69 Gene transcription
Homo sapiens, BloodGen3 blood transcription modules

Module aggregate: A1
Method: co-expression across 16 blood transcriptome conditions

Genes (15):
- ACAD11 (acyl-CoA dehydrogenase family member 11)
- ARL16 (ARF like GTPase 16)
- BAG3 (BAG cochaperone 3)
- CCSER2 (coiled-coil serine rich protein 2)
- CD83 (CD83 molecule)
- METTL26 (methyltransferase like 26)
- MRPL40 (mitochondrial ribosomal protein L40)
- OBI1 (ORC ubiquitin ligase 1)
- PDCD4 (programmed cell death 4)
- PDS5A (PDS5 cohesin associated factor A)
- PHB1 (prohibitin 1)
- POMGNT1 (protein O-linked mannose N-acetylglucosaminyltransferase 1 (beta 1,2-))
- PPRC1 (PPARG related coactivator 1)
- PRPF19 (pre-mRNA processing factor 19)
- SERGEF (secretion regulating guanine nucleotide exchange factor)
